Gene list: ALPK1 human kinase ARCHS4 coexpression
Species: Homo sapiens
Database: Enrichr library ARCHS4 Kinases Coexp
Set type: genes whose expression correlates most with the named gene across public RNA-seq samples
Resource: http://amp.pharm.mssm.edu/archs4

Genes (299):
ABCA9, AC008072.1, AC009299.4, AC024560.3, AC079753.4, ACOT11, ACSF3, ADAM32, ADAMTSL3, ADGRE2, ADGRE3, AKAP13, AKR1B15, AL023806.1, ALG11, ANKLE1, ANKRD20A19P, ANKRD36BP2, ANKRD44, AP002962.1, APOL4, APOL6, AQP9, ARHGAP26, ARL17A,
ASB3, ASB4, ASPA, ASTN2, ATG16L2, ATP10B, ATP5F1AP10, ATP9B, ATXN3, B4GALNT2, BLOC1S6, BMS1P17, BTBD19, C4BPB, CAPS2, CASP8, CCDC122, CCDC125, CCDC144A, CCDC144BP, CCDC169, CCDC30, CEACAM3, CECR7, CFAP69,
CFLAR, CLEC4E, CLEC7A, CLN5, CMSS1, CNTNAP3B, CPPED1, CPQ, CR1, CREB5, CSF2RB, CSTPP1, CTD-2554C21.2, CXCR1, CXCR2, CYB5R4, CYB5R5, CYP3A5, CYP46A1, CYSLTR1, DDHD1, DDX60L, DELEC1, DENND3, DNAJC10,
DNM1P51, DOCK5, DOCK8, DPY19L2P2, DYNAP, EFCAB12, EFCAB3, EFCAB6, EFHC1, EPPIN, ERVW-1, FAM169BP, FAM228B, FAM231D, FAM241A, FAM47E, FBXO15, FCGR1BP, FCGR3B, FCRL5, FFAR2, FGF13, FGL2, FOXD4L5, FPR1,
FPR2, FRK, FSIP2, GADL1, GALR1, GBP4, GCA, GLIPR1L2, GLT1D1, GOLGA2P11, GOLGA2P5, GOLGA5P1, GPR137C, GSTM2, GSTO2, HELB, HLA-DQA1, HLA-L, HNRNPA1P54, HTN1, HTRA4, IGFL4, IL17RA, IL1RAP, INO80C,
INTU, JAML, KCNB1, KCNE4, KCNV1, KIAA1328, KIAA2012, KIR3DX1, KLRD1, KYNU, LDHAL6CP, LHFPL5, LILRA2, LILRA6, LILRB3, LINC02898, LRRK2, LST1, LYN, LYST, MBD5, MC2R, MCF2L2, MCTP2, MEFV,
MIPOL1, MNDA, MORC4, MOSPD2, MROH7, MTRFR, MX2, MXD1, MYLK3, MYO1F, MYORG, NADSYN1, NAIP, NCF2, NEDD4, NFAM1, NHSL2, NIBAN1, NLRP12, NOPCHAP1, NPAP1, NXNL2, ODF2L, OLA1P3, OR11A1,
P2RY13, PARP15, PARP8, PATE4, PCDHA4, PCSK5, PEAK1, PGBD2, PLEKHM1P1, PLXNC1, POTEC, POU2AF1, POU5F2, PPIAL4G, PRDM5, PRDM7, PROK2, PSD4, PTPRC, PTPRJ, PUS7L, RASEF, RASGRP4, RASSF2, RBM47,
REL, RESF1, REXO1L1P, RICTOR, RILPL2, RIPOR2, RNF149, ROCK1P1, RP11-10O17.1, RP11-124L9.2, RP11-153M7.3, RP11-307A17.2, RP11-308D16.2, RP11-44F14.1, RP11-453N18.1, RP11-455G16.1, RP11-47I22.4, RP11-484L7.2, RP11-526A4.1, RP11-536C10.3, RP11-574M7.1, RP11-749H20.3, RP11-814E24.3, RP5-1063M23.3, RPAP2,
RPS4XP5, SCART1, SFT2D2, SH3BP2, SHC4, SHISA9, SHPRH, SIGLEC10, SIRPB1, SIRPB2, SLC12A6, SLC14A2, SLC22A25, SLFN12L, SMCHD1, SOD2, SORL1, SP100, SPATA6L, SPTLC3, SRD5A1, SSH2, STEAP4, STK33, SULT1B1,
SUMF1, TCAF2, TET2, TEX35, TEX9, TIGD1, TLR1, TLR2, TLR4, TLR6, TLR8, TMC2, TMEM154, TMEM182, TMEM212, TNFRSF10C, TOGARAM2, TPH2, TRANK1, TRAPPC3L, TRIM38, TRIM4, TTC34, TTC7B, TUT7,
UNC80, USP15, UTS2B, VNN2, VNN3P, VPS13B, WDPCP, WHAMMP3, WTIP, XAF1, XRCC2, ZC3H11D, ZDHHC15, ZNF280D, ZNF333, ZNF37A, ZNF37BP, ZNF471, ZNF519, ZNF562, ZNF585B, ZNF670-ZNF695, ZNF780A, ZSCAN30
